Epidermolysis bullosa
Homo sapiens, PanelApp Australia gene panels (green: diagnostic grade; amber: borderline; red: low evidence)

This panel contains genes that cause epidermolysis bullosa, as well as genes that cause other blistering and peeling skin disorders. Including those described as EB-related disorders in Has et al 2020 (PMID: 32017015). This panel has been compared against the Genomics England 'Epidermolysis bullosa and congenital skin fragility' with all discrepancies resolved and reciprocal feedback provided to Genomics England, 10/8/2020. This panel was created by merging the panels developed by VCGS and RMH.

Parent terms: is a Dermatological disorders

Genes on the panel (46):
- ATP2A2 (ATPase sarcoplasmic/endoplasmic reticulum Ca2+ transporting 2): green, (monoallelic; Darier disease	(MIM#124200)) PMID:10441324 PMID:17635506
- ATP2C1 (ATPase secretory pathway Ca2+ transporting 1): green, (monoallelic; Hailey-Hailey disease	(MIM#	169600)) PMID:28551824
- CAST (calpastatin): green, (biallelic; Peeling skin with leukonychia, acral punctate keratoses, cheilitis, and knuckle pads (MIM# 616295)) PMID:25683118
- CD151 (CD151 molecule (Raph blood group)): green, (biallelic; Nephropathy with pretibial epidermolysis bullosa and deafness, MIM#609057) PMID:15265795 PMID:29138120
- CDSN (corneodesmosin): green, (biallelic; Peeling skin syndrome 1	(MIM#270300)) PMID:23957618 PMID:20691404
- COL17A1 (collagen type XVII alpha 1 chain): green, (both monoallelic and biallelic; Epidermolysis bullosa, junctional, localisata variant, MIM# 226650; Epidermolysis bullosa, junctional, non-Herlitz type, MIM# 226650)
- COL7A1 (collagen type VII alpha 1 chain): green, (both monoallelic and biallelic; EBD inversa, MIM# 226600; EBD, Bart type MIM# 132000)
- CSTA (cystatin A): green, (biallelic; Peeling skin syndrome 4	(MIM#607936)) PMID:23534700 PMID:25400170
- CSTB (cystatin B): red, (monoallelic; Keratolytic winter erythema	(MIM#148370)) PMID:28457472
- DSC3 (desmocollin 3): amber, (biallelic; Hypotrichosis and recurrent skin vesicles (MIM# 	613102)) PMID:19765682 PMID:20159115
- DSG1 (desmoglein 1): green, (both monoallelic and biallelic; Erythroderma, congenital, with palmoplantar keratoderma, hypotrichosis, and hyper IgE, AR (MIM#615508); Keratosis palmoplantaris striata I, AD (MIM# 148700)) PMID:19558595 PMID:23974871
- DSG3 (desmoglein 3): amber, (biallelic; Blistering, acantholytic, of oral and laryngeal mucosa, MIM# 619226) PMID:26763450 PMID:37850634
- DSP (desmoplakin): green, (biallelic; Epidermolysis bullosa, lethal acantholytic, MIM# 609638) PMID:16175511 PMID:20302578
- DST (dystonin): green, (biallelic; Epidermolysis bullosa simplex, autosomal recessive 2, MIM# 615425) PMID:20164846 PMID:22113475
- EXPH5 (exophilin 5): green, (biallelic; Epidermolysis bullosa, nonspecific, autosomal recessive, MIM# 615028) PMID:23176819 PMID:32176379
- FERMT1 (FERM domain containing kindlin 1): green, (biallelic; Kindler syndrome, MIM# 173650) PMID:12789646
- FLG2 (filaggrin 2): green, (biallelic; Peeling skin syndrome 6, MIM#	618084) PMID:29758285 PMID:28884927
- IKBKG (inhibitor of nuclear factor kappa B kinase regulatory subunit gamma): green, (other; Incontinentia pigmenti (MIM#308300)) PMID:12588226 PMID:30151858
- ITGA3 (integrin subunit alpha 3): green, (biallelic; Interstitial lung disease, nephrotic syndrome, and epidermolysis bullosa, congenital, MIM# 614748) PMID:22512483 PMID:25810266
- ITGA6 (integrin subunit alpha 6): green, (biallelic; Epidermolysis bullosa, junctional, with pyloric stenosis, MIM# 226730) PMID:31502654 PMID:27607025
- ITGB4 (integrin subunit beta 4): green, (both monoallelic and biallelic (but biallelic mutations cause a more severe disease form); Epidermolysis bullosa of hands and feet, MIM# 131800; Epidermolysis bullosa, junctional, non-Herlitz type, MIM# 226650) PMID:11328943 PMID:9670011
- JUP (junction plakoglobin): amber, (biallelic; Naxos disease MIM#601214; Congenital epidermolysis bullosa) PMID:21320868 PMID:29173316
- KDSR (3-ketodihydrosphingosine reductase): red, (biallelic; Erythrokeratodermia variabilis et progressiva 4 MIM#617526)
- KLHL24 (kelch like family member 24): green, (monoallelic; Epidermolysis bullosa simplex 6, generalized intermediate, with or without cardiomyopathy MIM# 617294) PMID:27889062 PMID:27798626
- KRT1 (keratin 1): green, (monoallelic; Epidermolytic hyperkeratosis (MIM#113800; Epidermolytic ichthyosis) PMID:7511022 PMID:21271994
- KRT10 (keratin 10): green, (both monoallelic and biallelic; Epidermolytic hyperkeratosis (MIM#113800); Ichthyosis with confetti (MIM#609165)) PMID:1380725 PMID:1381287
- KRT14 (keratin 14): green, (both monoallelic and biallelic (but biallelic mutations cause a more severe disease form); Epidermolysis bullosa simplex, recessive 1, 601001; Dermatopathia pigmentosa reticularis, 125595) PMID:16960809 PMID:18049449
- KRT16 (keratin 16): green, (monoallelic; Pachyonychia congenita 1 (MIM#167200)) PMID:16250206
- KRT17 (keratin 17): green, (monoallelic; Pachyonychia congenita 2 (MIM#167210)) PMID:11886499 PMID:21326300
- KRT2 (keratin 2): green, (monoallelic; Superficial epidermolytic ichthyosis (SEI) (MIM#146800)) PMID:26581228 PMID:22612346
- KRT5 (keratin 5): green, (both monoallelic and biallelic; Dowling-Degos disease 1, MIM# 179850; Epidermolysis bullosa simplex-MCR, MIM# 609352)
- KRT6A (keratin 6A): green, (monoallelic; Pachyonychia congenita 3 MIM#615726) PMID:32017015 PMID:21326300
- KRT6B (keratin 6B): green, (monoallelic; Pachyonychia congenita 4 MIM#615728) PMID:24611874 PMID:21326300
- KRT6C (keratin 6C): green, (monoallelic; Palmoplantar keratoderma, nonepidermolytic, focal or diffuse (MIM#615735)) PMID:31823354 PMID:23662636
- LAMA3 (laminin subunit alpha 3): green, (biallelic; Epidermolysis bullosa, junctional 2A, intermediate	MIM#619783; Epidermolysis bullosa, junctional 2B, severe	MIM#619784) PMID:7633458 PMID:8530087
- LAMB3 (laminin subunit beta 3): green, (biallelic; Epidermolysis bullosa, junctional, Herlitz type, MIM# 226700; Epidermolysis bullosa, junctional, non-Herlitz type, MIM# 226650) PMID:11023379 PMID:7706760
- LAMC2 (laminin subunit gamma 2): green, (biallelic; Epidermolysis bullosa, junctional 3A, intermediate MIM#619785; Epidermolysis bullosa, junctional 3B, severe MIM#619786) PMID:11810295 PMID:25888738
- PKP1 (plakophilin 1): green, (biallelic; Ectodermal dysplasia/skin fragility syndrome, MIM# 604536) PMID:24073657 PMID:16781314
- PLEC (plectin): green, (both monoallelic and biallelic; Epidermolysis bullosa simplex with nail dystrophy 616487 AR 3 Epidermolysis bullosa simplex with muscular dystrophy, MIM# 226670; Epidermolysis bullosa simplex )
- PLOD3 (procollagen-lysine,2-oxoglutarate 5-dioxygenase 3): amber, (biallelic; Blistering skin lesions) PMID:18834968 PMID:30463024
- SERPINB8 (serpin family B member 8): amber, (biallelic; Peeling skin syndrome 5 (MIM#617115)) PMID:27476651
- SLC39A4 (solute carrier family 39 member 4): green, (biallelic; Acrodermatitis enteropathica (MIM#201100)) PMID:19370757
- SLC39A7 (solute carrier family 39 member 7): red, (biallelic; Agammaglobulinaemia 9, autosomal recessive, MIM# 619693; Absent B cells) PMID:30718914
- SPINK5 (serine peptidase inhibitor Kazal type 5): green, (biallelic; Netherton syndrome (MIM#256500)) PMID:19683336
- TGM5 (transglutaminase 5): green, (biallelic; Peeling skin syndrome 2, MIM# 609796) PMID:16380904
- TUFT1 (tuftelin 1): green, (biallelic; Woolly hair-skin fragility syndrome, MIM# 620415) PMID:36689522 PMID:36928819
